# TP53 Regulates Transcription of Genes Involved in G1 Cell Cycle Arrest

Organism: Rattus norvegicus
Source: Reactome, Enrichment Map gene sets
Note: members projected from human orthologs

Genes (10):
- Cdkn1c (cyclin-dependent kinase inhibitor 1C)
- Ccne2 (cyclin E2)
- Cdkn1a (cyclin-dependent kinase inhibitor 1A)
- Cdkn1b (cyclin-dependent kinase inhibitor 1B)
- Ccna2 (cyclin A2)
- Ccna1 (cyclin A1)
- E2f7 (E2F transcription factor 7)
- Cdk2 (cyclin dependent kinase 2)
- E2f8 (E2F transcription factor 8)
- Ccne1 (cyclin E1)

Identifier: R-RNO-6804116.1
